Organism: Homo sapiens
Source: Gene Ontology annotations
Aspect: biological process
Evidence codes: IDA direct assay

Genes annotated directly (1):
- FGF10 (fibroblast growth factor 10): involved in, IDA PMID:16086254

GO term: positive regulation of hair follicle cell proliferation
Any process that activates or increases the rate or extent of hair follicle cell proliferation.
Identifier: GO:0071338
Synonyms: up regulation of hair follicle cell proliferation; up-regulation of hair follicle cell proliferation; upregulation of hair follicle cell proliferation
Parent terms: is a positive regulation of cell population proliferation; is a regulation of hair follicle cell proliferation
Regulates: positively regulates hair follicle cell proliferation
